Gene list: cellular amino acid biosynthetic process (GO:0008652)
Species: Drosophila melanogaster
Database: FlyEnrichr library GO Biological Process GeneRIF Predicted zscore
Set type: genes predicted for the term from their co-expression with genes already linked to it

Genes (9):
CoRest tgo sstn pzg Caf1-55 Prp40 Chro CtBP Cep135
